Organism: Rattus norvegicus
Source: Reactome, Enrichment Map gene sets
Note: members projected from human orthologs

Genes (81):
- Aaas (aladin WD repeat nucleoporin)
- Akt1s1 (AKT1 substrate 1)
- Bag1 (BAG cochaperone 1)
- Bag2 (BAG cochaperone 2)
- Bag3 (BAG cochaperone 3)
- Bag4 (BAG cochaperone 4)
- Bag5 (BAG cochaperone 5)
- Camk2a (calcium/calmodulin-dependent protein kinase II alpha)
- Camk2b (calcium/calmodulin-dependent protein kinase II beta)
- Camk2d (calcium/calmodulin-dependent protein kinase II delta)
- Camk2g (calcium/calmodulin-dependent protein kinase II gamma)
- Crebbp (CREB binding lysine acetyltransferase)
- Cryab (crystallin, alpha B)
- Dnajb1 (DnaJ heat shock protein family (Hsp40) member B1)
- Dnajb6 (DnaJ heat shock protein family (Hsp40) member B6)
- Dnajc2 (DnaJ heat shock protein family (Hsp40) member C2)
- Eef1a1 (eukaryotic translation elongation factor 1 alpha 1)
- Ep300 (EP300 lysine acetyltransferase)
- Fkbp4 (FKBP prolyl isomerase 4)
- Gsk3b (glycogen synthase kinase 3 beta)
- Hikeshi (heat shock protein nuclear import factor hikeshi)
- Hsbp1 (heat shock factor binding protein 1)
- Hsf1 (heat shock transcription factor 1)
- Hsp90aa1 (heat shock protein 90 alpha family class A member 1)
- Hsp90ab1 (heat shock protein 90 alpha family class B member 1)
- Hspa12a (heat shock protein family A (Hsp70) member 12A)
- Hspa12b (heat shock protein family A (Hsp70) member 12B)
- Hspa13 (heat shock protein family A (Hsp70) member 13)
- Hspa14 (heat shock protein family A (Hsp70) member 14)
- Hspa1a (heat shock protein family A (Hsp70) member 1A)
- Hspa1b (heat shock protein family A (Hsp70) member 1B)
- Hspa1l (heat shock protein family A (Hsp70) member 1 like)
- Hspa2 (heat shock protein family A (Hsp70) member 2)
- Hspa4 (heat shock protein family A (Hsp70) member 4)
- Hspa5 (heat shock protein family A (Hsp70) member 5)
- Hspa8 (heat shock protein family A (Hsp70) member 8)
- Hspa9 (heat shock protein family A (Hsp70) member 9)
- Hspb8 (heat shock protein family B (small) member 8)
- Hsph1 (heat shock protein family H (Hsp110) member 1)
- Mapk1 (mitogen activated protein kinase 1)
- Mapk3 (mitogen activated protein kinase 3)
- Mapkapk2 (MAPK activated protein kinase 2)
- Mlst8 (MTOR associated protein MLST8)
- Mtor (mechanistic target of rapamycin kinase)
- Ndc1 (NDC1 transmembrane nucleoporin)
- Nup107 (nucleoporin 107)
- Nup133 (nucleoporin 133)
- Nup153 (nucleoporin 153)
- Nup155 (nucleoporin 155)
- Nup160 (nucleoporin 160)
- Nup188 (nucleoporin 188)
- Nup205 (nucleoporin 205)
- Nup210 (nucleoporin 210)
- Nup214 (nucleoporin 214)
- Nup35 (nucleoporin 35)
- Nup37 (nucleoporin 37)
- Nup42 (nucleoporin 42)
- Nup43 (nucleoporin 43)
- Nup50 (nucleoporin 50)
- Nup54 (nucleoporin 54)
- Nup58 (nucleoporin 58)
- Nup62 (nucleoporin 62)
- Nup85 (nucleoporin 85)
- Nup88 (nucleoporin 88)
- Nup93 (nucleoporin 93)
- Nup98 (nucleoporin 98 and 96 precursor)
- Pom121 (POM121 transmembrane nucleoporin)
- Ptges3 (prostaglandin E synthase 3)
- Rae1 (ribonucleic acid export 1)
- Ranbp2 (RAN binding protein 2)
- Rpa1 (replication protein A1)
- Rpa2 (replication protein A2)
- Rpa3 (replication protein A3)
- Rps19bp1 (ribosomal protein S19 binding protein 1)
- Rptor (regulatory associated protein of MTOR, complex 1)
- Sec13 (SEC13, nuclear pore and COPII component)
- Sirt1 (sirtuin 1)
- St13 (ST13, Hsp70 interacting protein)
- Tpr (translocated promoter region, nuclear basket protein)
- Vcp (valosin-containing protein)
- Ywhae (tyrosine 3-monooxygenase/tryptophan 5-monooxygenase activation protein, epsilon)

Pathway: Cellular response to heat stress
Identifier: 10186305
